Organism: Homo sapiens
Source: Enrichr library Rummagene transcription factors
Set type: gene sets mined from supplementary tables of open-access papers
Resource: https://rummagene.com/

Genes (15):
- MXD1 (MAX dimerization protein 1)
- SRPK2 (SRSF protein kinase 2)
- NFIB (nuclear factor I B)
- RAPGEF2 (Rap guanine nucleotide exchange factor 2)
- CHAF1A (chromatin assembly factor 1 subunit A)
- RAPGEF1 (Rap guanine nucleotide exchange factor 1)
- RBL2 (RB transcriptional corepressor like 2)
- DYNC1LI2 (dynein cytoplasmic 1 light intermediate chain 2)
- RPS6KA5 (ribosomal protein S6 kinase A5)
- FNDC3A (fibronectin type III domain containing 3A)
- ARHGEF10 (Rho guanine nucleotide exchange factor 10)
- CALD1 (caldesmon 1)
- TBL1X (transducin beta like 1 X-linked)
- TBL1Y (transducin beta like 1 Y-linked)
- LUZP1 (leucine zipper protein 1)

Gene list: PMC3369932-pgen.1002751.s021.pdf-0-HLF HLF
Study: PMC3369932
